Organism: Danio rerio
Source: Alliance of Genome Resources disease annotations
Evidence codes: IEA electronic annotation; TAS traceable author statement

Associated genes (22):
- ap1b1 (adaptor related protein complex 1 subunit beta 1): implicated via orthology, IEA based on Ap1b1 (Mmu)
- cby1 (chibby 1, beta catenin antagonist): implicated via orthology, IEA based on Cby1 (Mmu)
- ccdc40 (coiled-coil domain 40 molecular ruler complex subunit): implicated, TAS (to237b) PMID:27020031
- ciroz (ciliated left-right organizer protein containing ZP-N domains): implicated via orthology, IEA based on Ciroz (Mmu)
- daw1 (dynein assembly factor with WD repeats 1): implicated via orthology, IEA based on Daw1 (Mmu)
- dnaaf19 (dynein axonemal assembly factor 19): implicated, TAS (tn222a) PMID:27020031; TAS (tn222a) PMID:34028558
- dnaaf6 (dynein axonemal assembly factor 6): implicated, TAS (hi1392Tg) PMID:28176794
- dnah5 (dynein, axonemal, heavy chain 5): implicated via orthology, IEA based on Dnah5 (Mmu)
- dnai2a (dynein, axonemal, intermediate chain 2a): implicated via orthology, IEA based on Dnai2 (Mmu)
- dnai2b (dynein, axonemal, intermediate chain 2b): implicated via orthology, IEA based on Dnai2 (Mmu)
- dpcd: implicated via orthology, IEA based on Dpcd (Mmu)
- nme5 (NME/NM23 family member 5): implicated, TAS PMID:32185794
- odad3 (outer dynein arm docking complex subunit 3): implicated, TAS (ts272) PMID:27020031
- pcsk5a (proprotein convertase subtilisin/kexin type 5a): implicated via orthology, IEA based on Pcsk5 (Mmu)
- pcsk5b (proprotein convertase subtilisin/kexin type 5b): implicated via orthology, IEA based on Pcsk5 (Mmu)
- slit2 (slit homolog 2 (Drosophila)): implicated via orthology, IEA based on Slit2 (Mmu)
- spef2 (sperm flagellar and cilia associated 2): implicated via orthology, IEA based on Spef2 (Mmu)
- ttll1 (tubulin tyrosine ligase-like family, member 1): implicated via orthology, IEA based on Ttll1 (Mmu)
- tubb2b (tubulin, beta 2b): implicated via orthology, IEA based on Tubb4b (Mmu)
- tubb4ba (tubulin, beta 4B class IVba): implicated via orthology, IEA based on Tubb4b (Mmu)
- tubb4bb (tubulin, beta 4B class IVbb): implicated via orthology, IEA based on Tubb4b (Mmu)
- zmynd10 (zinc finger, MYND-type containing 10): implicated via orthology, IEA based on Zmynd10 (Dme)

Further genes annotated to more specific terms (50):
rsph3, dnah7, brwd1, hbl1, cfap300, si:dkey-233k19.3, si:dkeyp-115e12.6, rsph4a, tp73, dnaaf2, dnah9, hbl2, stk36, nme9, hydin, dnai1.1, spag1a, foxj1b, hbl4, odad4, dnaaf5, cfap298, dnaaf11, drc2, drc1,
dnaaf1, dnaaf3, rsph9, foxj1a, ccdc39, mbl2, ttc12, rsph1, mcidas, dnal1, dnah9l, clxn, lrrc56, dnajb13, odad1, dnai1.2, drc4, cfap221, nek10, spag1b, cenpf, cfap74, dnah1, odad2, dnaaf4

Disease: primary ciliary dyskinesia
A ciliopathy that is characterized by impaired function of the cilia lining the respiratory tract (lower and upper, sinuses, Eustachian tube, middle ear) and fallopian tube.
Identifier: DOID:9562
Synonyms: immotile ciliary syndrome
Parent terms: is a Ciliary Motility Disorders
Child terms with annotated genes: Kartagener syndrome (22); primary ciliary dyskinesia 55 (1); primary ciliary dyskinesia 46 (1); primary ciliary dyskinesia 47 and lissencephaly (1); primary ciliary dyskinesia 48 (1); primary ciliary dyskinesia 49 (1); primary ciliary dyskinesia 50 (1); primary ciliary dyskinesia 51 (1); primary ciliary dyskinesia 52 (1); primary ciliary dyskinesia 53 (1); primary ciliary dyskinesia 37 (1); primary ciliary dyskinesia 1 (2); Stromme syndrome (2); primary ciliary dyskinesia 21 (1); primary ciliary dyskinesia 22 (1); primary ciliary dyskinesia 14 (1); primary ciliary dyskinesia 3 (1); primary ciliary dyskinesia 12 (1); primary ciliary dyskinesia 11 (1); primary ciliary dyskinesia 32 (1); primary ciliary dyskinesia 18 (1); primary ciliary dyskinesia 7 (2); primary ciliary dyskinesia 6 (1); primary ciliary dyskinesia 28 (2); primary ciliary dyskinesia 19 (1); primary ciliary dyskinesia 23 (1); primary ciliary dyskinesia 34 (1); primary ciliary dyskinesia 27 (1); primary ciliary dyskinesia 10 (1); primary ciliary dyskinesia 16 (1); primary ciliary dyskinesia 25 (1); primary ciliary dyskinesia 5 (1); primary ciliary dyskinesia 13 (1); primary ciliary dyskinesia 33 (1); primary ciliary dyskinesia 35 (1); primary ciliary dyskinesia 17 (1); primary ciliary dyskinesia 9 (2); primary ciliary dyskinesia 15 (1); primary ciliary dyskinesia 30 (1); primary ciliary dyskinesia 20 (1); primary ciliary dyskinesia 2 (1); primary ciliary dyskinesia 26 (1); primary ciliary dyskinesia 24 (1); primary ciliary dyskinesia 36 (1); primary ciliary dyskinesia 44 (1); primary ciliary dyskinesia 38 (1); primary ciliary dyskinesia 40 (1); primary ciliary dyskinesia 39 (1); primary ciliary dyskinesia 42 (1); primary ciliary dyskinesia 43 (2); primary ciliary dyskinesia 45 (1)
